Gene set: GMPS
Organism: Homo sapiens
Source: Harmonizome dataset MSigDB Cancer Gene Co-expression Modules
Set type: co-expressed gene
Association: gene-gene associations by co-expression of genes across collections of microarray samples
Measurement: gene expression by microarray or RNA-seq
guanine monphosphate synthase. In the de novo synthesis of purine nucleotides, IMP is the branch point metabolite at which point the pathway diverges to the synthesis of either guanine or adenine nucleotides. In the guanine nucleotide pathway, there are 2 enzymes involved in converting IMP to GMP, namely IMP dehydrogenase (IMPD1), which catalyzes the oxidation of IMP to XMP, and GMP synthetase, which catalyzes the amination of XMP to GMP. [provided by RefSeq, Jul 2008] (NCBI Entrez Gene Database, 8833)
Link: http://www.broadinstitute.org/gsea/msigdb/cards/MORF_GMPS

Genes (53):
AARS1, ACOT13, ATP5MC3, ATP5PO, BUB3, CCT8, CDK4, CHERP, CSNK2B, CYCS, DARS1, DDX1, EIF3C, ERP29, GMPS, H2AZ1, HADHA, HCCS, HDDC2, HSPA9, IRAK1, LMNB2, LSM4, MTDH, NDUFS3,
NDUFS8, NDUFV1, NDUFV2, NSDHL, NUP205, PARK7, PCLAF, PPM1G, PTGES3, PTPN11, RAD23A, RFC2, SCAMP3, SDHB, SF3A1, SF3B2, SMC3, SNRPA, SNRPA1, SRSF9, TOMM70, TRIM28, TUFM, UQCRC1, VAMP7,
VBP1, VDAC1, VDAC2
